Organism: Mus musculus
Source: Enrichr library ENCODE TF ChIP-seq 2015
Set type: target genes near binding peaks of a transcription factor in ChIP experiments
Resource: http://genome.ucsc.edu/ENCODE/downloads.html

Genes (1999):
Clspn, Snrnp200, Taf1, Ptch1, Ccnb2, Ugp2, Mpc1, Mrpl39, Zfp324, Dennd1c, Mier1, Rev1, Gpr34, Zfp788, Rinl, Cdk7, Gosr2, Zswim7, Inpp5e, Nln, Tfpt, Lmf1, Msantd2, Pex19, Abcc5,
Qars1, Slc35e1, Recql5, Slc35b1, Pmvk, Dxo, Utp18, Zfp65, Steap4, Zcchc9, Cog7, B3galt4, Kifc1, Ptpn23, Ptrh1, Kif2c, Cabyr, Cd1d1, Mfn1, Gabrd, Pomt1, Wdr46, Calu, Exosc4, Ndufs2,
Bop1, Ccnq, Zfp322a, Ep300, Lclat1, Btbd6, Atosa, Pmm1, Dmac2, Mrs2, Oxsm, 2310068J16Rik, Ier2, Nrp1, Mrm3, Ccrl2, Insr, Uxs1, Pex6, Cep41, Cep57, Isca1, Hmbox1, Yipf1, Mrps12,
Adora2b, Phkb, Ocel1, Cox4i1, Nfkbib, Taf12, Trappc2b, Gle1, Gfod2, B9d1, Plgrkt, Actr6, Macrod1, 1700003E16Rik, Ccdc43, Syne2, Ccdc191, Tppp, Rad54l, Tmtc4, Slc25a26, Gm11696, Tmem268, Slc43a1, Psenen,
Fosl1, Zfp458, Itfg1, Vps18, Ubxn11, Mplkip, Lrrc14, Zfp780b, Zfp184, Ap3s1, Reps2, Ints14, Cand2, Pafah2, Orc6, Eif3i, Zfp260, Abca2, H4c11, Tubb3, Mllt1, Ift46, Renbp, Cpsf7, Ergic3,
Fuz, Ccar1, Sec22b, Tert, Bola1, Gphn, Serinc5, AI987944, Ggcx, Dnase1l3, Ttc27, Tbce, 3110021A11Rik, Zfp512, Ube2j1, Carmil3, Ap3s2, H2-Q4, Ercc1, Klhl8, Toe1, Spata6l, Slc35a2, Emsy, Tnk2,
Acot9, Ptpra, Camk2n2, Kcnq5, A530088E08Rik, Pkp2, Asb1, Poli, Cbr3, Ccdc127, Gm6787, Usp8, Zdhhc1, Lhfpl5, Rnase6, BC051142, Med27, Pcbd2, Ints10, Mapk3, Tnfsf14, Hmgxb3, Zfp120, Lsm2, Baz2a,
Trim12c, Rttn, Rexo4, Usp32, Prkacb, Zfp747, Ifi27, Cpsf4, P2ry13, Mir762, Secisbp2l, Abtb3, Pdxk, Plp2, Znrf3, Spef1, Lgr4, AI467606, Srfbp1, Miip, Fau, Ankrd37, Chmp6, Wipi2, Nosip,
Smug1, Btbd8, Hscb, Rasa1, Cfap119, Nol10, Cep76, Zfp729a, Lmo7, Dynll1, Taco1, Zfp971, Noc4l, Ilf2, Snx18, Nudt1, Ccdc77, 4930478L05Rik, Trim62, Plek2, 1700017J07Rik, 5430402O13Rik, Eif2b4, Vps37a, Castor2,
Asb13, Hlf, Spats1, Haus7, Myl12b, Rad51c, Kank3, Ubald1, Dnase2a, Arfgap3, Kdsr, Focad, Sptlc2, Mrps27, Nudt14, Gprasp1, Lrba, Upf2, 4930404I05Rik, Gbf1, Pgrmc2, Ccdc69, Bbs4, Pbdc1, Maea,
H3c8, Nlrc4, Zkscan6, Iqcc, Mob3c, Nkapl, Adat2, Zswim2, Pierce1, Aldh4a1, Rab24, Runx2, Churc1, Scg2, Tnfrsf12a, Slc10a3, Slx1b, Pin1, Phf1, Samd9l, Lamtor3, Abcf3, BC031181, Cbarp, Ankrd52,
Aff3, Gcc2, Arl16, Ctso, D3Ertd751e, Kctd5, Helq, Trim41, Trmt6, Tyw5, Sdf2, Ap2s1, Scaf8, Dynlrb1, Ndc80, Mrpl14, Fbxo33, Rrad, Gm20753, Jrk, Prox1, Gm10785, Cxxc5, Thnsl1, Man2c1,
Arhgap1, 2900005J15Rik, Foxo4, Ythdc2, Mis12, Zfp874a, Zfp87, Psma4, Hmmr, Repin1, Tmub1, Ift122, 1810024B03Rik, Rack1, Clhc1, St3gal4, Ndel1, 4930556M19Rik, Rp2, Aph1b, Ovca2, Smad4, Wdr20, Xrcc1, Thap4,
Armcx5, Mccc1, Entpd4, Rgp1, Znrd2, Hus1, Mocs2, Rundc3a, Ap1s2, Ssr2, Pxn, Lrrc27, Cbr1, Marcksl1, Syne3, Ubxn6, Mon1b, Tsen2, Pcca, Gba2, Smkr1-ps, Wdr18, Klk8, Gm16796, Ift57,
Med17, Ncbp2, Vcl, Mfsd8, Nt5dc3, H3c1, Zfp58, Dus1l, Gm5069, Os9, Slc39a1, Sclt1, Idua, Slc15a4, Clic5, Pip4p1, Larp1b, Zfp580, Kmt2c, Fnbp1l, 2700049A03Rik, Vps29, Tlr9, Junb, Ifngr1,
Prnp, Nelfe, Man1b1, Apoo-ps, Abca3, Ippk, Pik3c3, Nemf, Ube2e1, Dbt, Kat7, Riox1, Vma21, Ankrd54, Camk2g, Atg3, Zc3h13, Zfp369, Chd7, Med1, Cdadc1, Ndufa1, Or6k8, Chchd2l2, H4c14,
Mon1a, Lrp10, Pnn, Timm8b, 4930581F22Rik, Kyat3, Stat2, Mad1l1, Rnps1, Inpp5f, Ank, Med6, Hnrnph2, Bbs1, Fam151b, Rnf34, H3c11, Lpar2, Nat10, Katnip, Gbp4, Slc25a43, Ddx56, Ccnt1, Dnajb11,
Tvp23b, Slc38a12, Prkcsh, Supt5, Cebpb, Fignl1, Psmb7, Eif3l, Lrig2, Trim26, Polr1g, Oser1, Cenpi, Cabin1, Fibp, Edc4, 2310022A10Rik, Rcan3, Rapgefl1, Srpk2, Slc38a9, Wdr45, Arrb1, Tcn2, Slc25a36,
Efhb, Stx17, Kif4, Klhl36, Pot1a, Tsc2, Pdhb, Rpap1, Taf1b, Hddc3, Lhfpl4, Hpse, Arl2, Enc1, Cyb5a, Psmc6, Zdhhc4, Actl6b, Tmem9b, Nop16, Ccdc163, 4930465K10Rik, Tcaim, Ctdsp1, Opn3,
Tpp1, Cmc2, Eif2b1, Gprc5a, 2310061I04Rik, Spata13, Wbp1, Dapk3, Pdf, Psma2, Sgsh, Ogfr, Akap8, Grcc10, Smim5, Amer3, Ints4, Spa17, Mmgt1, Atp6ap1, Mir704, Fpgt, Gm5431, Psmb5, Manbal,
Zmat2, Mir1953, Mmut, Heatr1, Emc4, Gemin7, Sar1b, Dcun1d5, Swsap1, Tmco1, 1700003G18Rik, Rwdd1, Erc1, Mad2l2, Slc25a28, 1810034E14Rik, Nupr2, Kif3c, Fam114a2, Dhdh, Fkbpl, Poll, Ttk, Rassf7, Dhx30,
Elac2, Nt5m, Sh3glb2, Zfp27, Stk25, Smg8, Hpdl, Cstf2t, Rnf181, Pcbp4, Nf1, Harbi1, Acad12, Ube2l6, Rfx3, Mpv17, Faap20, Gnasas1, Gm12238, Rasgef1b, Kif22, Zfp597, Exosc3, Cyp4f16, Csrp1,
Lcp1, Borcs6, Babam2, Ccnj, Ndufb5, Shpk, Drg2, Ttc38, Bcl10, Gm6644, Clcn6, Saxo6, Gabpb2, Mpnd, Exoc3, Prkar2b, U2af2, Cyp4f13, Tmem127, AW549877, Chlsn, H2-Ob, Drc11, Zc3hc1, Krtcap2,
Ube2t, Slc18a1, Slfn9, Dok3, Nagk, Skic3, Ddx51, Fam219a, Lrfn4, Ankrd9, Yju2b, Rab8a, Dnaaf9, Efcab7, Blvrb, Dhps, Psen1, Dctn4, Ncbp2as2, Zfp811, Setd6, Otud3, Nip7, Gphr, Mrps16,
Slc67a1, Mettl2, Pip4p2, Lamc1, Ubac2, Zfp456, Pars2, P2ry2, Anapc4, Aamp, AY074887, Zfp472, Acd, Gm15706, Fig4, Sf3b2, Immp1l, Ncf1, Zmym1, Tctn3, Gpr19, Zbtb3, Exoc8, Card19, Ier5l,
Ptprs, Etnk2, Smad5, Pard6g, Polr1e, Aagab, Plscr3, Hyi, Hars1, Leng9, Homez, Map3k11, Ap5s1, Uspl1, Gstp1, Spink10, Por, Klhdc1, Garin5a, Anxa5, Abhd12, Snord19, Rabepk, Slc7a6os, Klrg2,
Fsaf1, Cpped1, Dennd1b, Dcbld2, Adprm, H2-T23, G6pc3, Tmem237, Zc3h14, Nhlrc2, Tsr3, Pisd-ps2, Hacl1, 6430550D23Rik, Parp6, Siah3, Mettl23, Irf8, Hyls1, Ppm1h, Ctnnbl1, Tpst2, Exoc7, Dyrk2, Creg1,
H2bc12, Nrde2, Bud13, Crebl2, Kif1c, Ralgps1, Mycbpap, Tbc1d23, Mrpl27, Rad54l2, Habp4, Vps4b, Apaf1, Gga3, Slc61a1, Fkrp, Jmjd8, Cdc37, Coq7, Rab5if, T2, Ino80b, Sertad1, Wwox, Pop7,
Ago1, Dhrs13, Pms2, Uqcr10, Ppp1r12b, Fsip1, Mir21a, Tex22, Pik3c2a, Tmem218, Eml6, Efna4, Dipk1a, Rad9a, Gm10033, Trmt2a, Pdk3, Aebp2, Rnf44, Brip1, Aldh2, Ebi3, Cdan1, Zfp933, Fggy,
Haghl, Ift70b, Adarb1, Dctn1, Fbxo48, Mns1, Ccnc, Parp4, Fbxo10, Eid2b, Phf11a, Csgalnact1, 1300002E11Rik, Rps15, Gba1, Tut1, Gzf1, Cfdp1, Prkrip1, Nicn1, Dnttip2, Praf2, Dnaaf5, Abhd4, Dnajc28,
Bambi-ps1, Prss41, Slc30a1, Ly75, Sass6, Ano10, Zfyve16, Dhrs7, 9130401M01Rik, Sarm1, Farp1, Inpp5k, Ciapin1, Cog8, Nr2c1, Spag1, Gna11, Ncapg, Faf1, Magohb, Ggn, Rin3, Atg4a, Fis1, Mrfap1,
Psmg1, Zfp319, Trip13, Cops2, H2-K1, Nrdc, Npat, Oas1b, Stxbp1, Shisa5, Atf2, Tepsin, 2010320M18Rik, Hirip3, Ndufs5, Fnta, Trp53inp1, Gtpbp1, Isyna1, Med9, Zbtb5, Nufip1, Cacnb4, Spice1, Stradb,
Hcfc1r1, Fam162a, Acp6, Pin4, St3gal5, Trmt44, Zfp276, Ciao3, Ccdc61, Elac1, Bnip3, Antxr2, Slc37a3, Klhdc4, Pdcd1, Commd10, Slu7, Kifc5b, Paf1, Klhl18, Secisbp2, Stom, Rer1, Rfc4, Ppib,
Cebpd, Gak, Arsk, 2810454H06Rik, 1810030O07Rik, Sp2, Phka2, Mepce, Elmod3, Septin6, Selplg, Acsf2, Uqcrb, Akap10, Lsm14b, Ddx47, Cotl1, Suco, Abcb9, Vps11, Pgrmc1, Ramac, Zfp961, Ddx31, Zswim3,
Pdp2, Qdpr, Amacr, Smim12, Gne, Meis3, Tmem220, Tent4a, Desi1, Bloc1s6, Milr1, Bcor, Banf1, Ik, Mospd3, Zfp959, Spryd3, Thsd1, Capzb, Cish, Mipep, Ddit4, Plaa, Exoc4, Ptcd2,
Tomm7, Gabarapl2, Cenpt, Nek9, Cd28, Il6ra, Ssna1, Cwf19l2, Galnt7, Ndufb6, Dag1, Kiss1r, Prelid1, Gtf2f2, Ppox, Gpr162, Dcaf15, Ccdc124, 2810001G20Rik, Heatr5b, Rnf113a1, Zfp952, Dtx1, Arhgap31, Elp1,
Pick1, Gm10548, Hmgn1, Dctpp1, Osbpl6, Psmd4, Ss18l1, Ap5b1, Cyp2u1, Ip6k1, Lyrm7, Sgta, Gpr160, Xrn1, Bbs5, Nudt8, Klhl2, Ccdc126, Casp3, Trappc11, Zfp560, Ntaq1, Cfap61, Vps26a, Med30,
Tsn, Lztfl1, AU040320, Lsm3, Esrra, Ap3b1, Coq9, 1810044D09Rik, Efhd1, Cox20, Tada2b, Tomm6, Micu3, Cct3, Tdp1, Vangl2, P2rx1, Tex2, Rbfa, Pacrg, I730030J21Rik, Rcan1, Csnk1g2, C920009B18Rik, Tmem68,
Cryzl1, Ssbp3, Igsf9, Med25, Letmd1, 4932412D23Rik, Ube2v1, Rps17, Tubb2a, Mier2, Spsb3, Vps26c, Gpat3, Gm17769, 9430038I01Rik, Adam15, Nrcam, Ptrhd1, Mterf4, Ten1, Stam2, Cwc25, Hsd17b7, Syngr3, Lrpap1,
Mmp28, Tab3, Txn2, Rimkla, Xab2, Ears2, Slc22a23, Agfg2, Kbtbd3, Mzt1, Tmem63b, Tmed3, Neurl2, Zfp397, Mx2, Ptdss2, Znhit3, Zbtb48, Trip12, Gadd45b, Ergic2, Zfp748, Rnd1, Ankrd26, Psmb6,
Marchf8, Atp5me, Nmt2, Pwp2, Kctd21, Itgb7, Wrnip1, Myl6, 4930473A02Rik, Mettl1, Map4k1, Pak1ip1, Dhx29, Clip2, Washc1, Galnt14, Dolk, Zfp213, Ndufv2, Poldip3, Zbtb9, Rps6ka5, Snora61, Eri3, Fbxo22,
Cd68, Mlf2, Nr1h2, Zfp142, Vwc2l, Sfswap, Plin2, Ckap2l, Smg6, Rbm34, Frmd8, Ccdc50, Ift74, Rabgap1, Pxylp1, Gm9895, Isoc2b, Abhd11, Tubgcp2, Csnk2b, Prcp, Rock1, Gorab, Ggct, Zfp647,
Cstad, Tbc1d19, Gpatch11, Copa, Carinh, Gm16677, Cfap65, Slc35a4, Adamtsl5, Mtmr2, Fuca2, Eme1, BC017158, Stamos, Aldh3a2, BC055111, Armc6, Bcam, Ift54, Usp20, Aven, Cep120, Gtf3c3, Tmem185b, Mthfsd,
Slc9b2, Plin3, Polr1h, Cox10, Map3k4, Lrriq3, Ppig, Pdcl3, BC051628, Sco2, Cops8, Ska2, Las1l, Sun1, Anapc2, Slc35a3, Zfp51, Zc3h18, Gm5124, Smyd2, Chac1, Irf6, Slc26a11, Zfp182, Mocos,
Nap1l2, Arl3, Dhrs11, Gfer, Gm15133, Dnase1l1, Leprot, Fam171b, Wdr62, 2900076A07Rik, Ift22, Psmc4, BC026590, Trim68, Mbd5, Ggt7, Cdc50a, Zfp35, Ccs, Psmc3, Nprl2, Polr2e, Zfp771, Mrps14, Ubl4a,
Ppil6, Dmxl1, Msh3, Cd37, Zfat, Rps27a, Ecsit, Cops7b, Micos13, Pef1, Lpcat4, Lag3, Pja2, Tmem230, Memo1, Lin37, Vps53, Ypel3, Tmem242, Terf2, Ano8, Rnf20, Irak1, Sv2a, Afg2a,
Helz2, Ikbkg, Cycs, AW209491, Pmpca, Tubb4b, Zfp90, 1700030K09Rik, Lrrc40, Pus7l, Dnmbp, Arl1, Ankib1, 1700018L02Rik, Mfap3, Etfrf1, Clpx, Mrpl12, Tcf3, Ubash3b, Madd, Mau2, Fbln1, Serf1, Drc2,
Ddx10, Ahi1, Cc2d1a, Gca, Scaper, Spata2, Nup155, Abcb8, Mturn, Ehd2, AI506816, Ceacam1, Polb, Cfap410, Pms1, Cdca8, Glb1l, Pdcd2, Brwd1, Pogz, Sec16a, Tmem14a, Lyrm2, 2310034G01Rik, Syp,
Pgap3, Med4, Kyat1, Zbtb24, Dnaaf6, Zfp85os, 2300009A05Rik, Nbeal2, Serpinb6a, Cmtm3, Brf2, Etv4, Fem1b, Ccne2, Tma7, Spdya, Ndufaf4, Ivd, Rps6ka4, Maip1, Klhdc10, Fbxo25, Tfdp2, Mtmr4, Pkd1,
Cntnap1, Nme5, Hs3st6, Aco1, Snapc5, Ccdc87, D8Ertd738e, Prkx, Chpf2, Hs1bp3, Mrpl37, Zer1, Ier3ip1, Zfp316, Rprd1b, Gpr158, Rbm4, Gm12359, 2210016L21Rik, Dnai4, Zbtb2, Cfap44, Mapk6, Sgcd, Sypl1,
9030404E10Rik, Emc10, Cdk18, Rnpc3, Tnip2, Anxa8, Siah1b, Nifk, Tmem164, Rhno1, Desi2, Aff1, Nsrp1, Rsph9, Edem3, Lnpk, Snhg10, Mapk11, Was, Rbsn, Zfp69, Homer1, Zfp719, Stt3a, Lss,
Clec16a, Fos, Ntmt1, Ubxn8, Anapc5, Mzf1, Bicdl1, Dcbld1, Piga, Rsl24d1, Ndufaf1, Lmbr1l, Aifm1, Fcho1, Eif3h, Ddx6, Map2k7, Tcf19, Stox1, Dna2, BC002163, Gm4890, Fanca, Drosha, Tmcc1,
Mrpl48, Tmco4, B930059L03Rik, Hint3, Rnf13, Phf21b, Ccdc40, Rab22a, Rpl10, Disp2, Tecpr2, Timm22, Rsph3b, Swi5, Jtb, Mab21l3, Sp4, Lrrc42, Med22, Pals1, Zfp865, Ogg1, Prxl2a, Il10rb, 9330159M07Rik,
Atp5mg, Sema6b, Gipc1, Usp4, Trappc10, Prdx6, Fam193b, Lrrc56, Mtfr2, Wdr59, Sdhaf2, Erh, Tmem101, Ccdc171, Senp2, Cars2, Eif3m, 2310001K24Rik, Nceh1, Ank2, Atraid, 9430083A17Rik, Phka1, Ubxn1, Map4,
Itpa, Rragc, Pigu, Mpv17l2, Mrpl21, Rabgap1l, Acsf3, Rab27a, Rab10os, Ntan1, Sez6, Ascc2, Fancd2, Ubxn2b, Ccpg1, Xkr5, Lynx1, Pisd, 4930444M15Rik, Lrr1, Acyp1, Ring1, Coq6, Mapkapk5, Arv1,
Fbxl18, Zfp738, Ifit1, 2810429I04Rik, Sh3bp1, Brms1, Brms1l, Kif23, Rasa4, Xylt1, Cyth2, Qpctl, Cfap276, Cass4, Wwp1, Ago3, Supt7l, Dnajc10, Glod4, U05342, Hsd17b10, Carm1, Sirt4, Sord, BC020402, Stxbp5l,
Rrp12, Zfp146, Ubap2l, Lrrc46, Cox15, H2-K2, Sesn1, Ptpn3, Rhog, Zdhhc16, Gm14403, Hdhd5, Mlst8, Lta, 4933432I03Rik, Ptprn2, Osm, Zfp414, Hdac6, Elf3, Cyb561, 1700066M21Rik, Ccdc134, Tgfbrap1, Abcd4,
Zfp799, Rnf167, Vamp4, Wdr31, Msh2, Plod1, Cfap298, Pcnt, 4933404O12Rik, Ttll9, Gtf2h5, Ciz1, Serhl, Dpp9, Tmem128, Diablo, Cdc14a, Xaf1, Pcsk7, Rmi2, Pkn1, Ighmbp2, Tapt1, R3hdm4, Otub1,
Elk1, Pfdn1, Ssr4, Tmem41b, Rgcc, Miga2, Mrm2, Esyt2, Hyal2, Plekhm3, Anxa3, St7l, Tgs1, Sort1, Tti2, Otulinl, Nqo1, Fmo5, Calr3, Arid4a, Zfp41, Rplp1, Lcmt1, Elmo2, Etfb,
Tspyl3, Efr3b, Golt1b, Capza1, Particl, Ddx54, Virma, Snora62, Kantr, Thoc1, Mrps26, E130308A19Rik, Smpd2, Foxm1, Zfp365, Reps1, Rwdd2a, Erap1, Wdr70, Bmpr1a, Crnkl1, Shisal2b, Psma6, Cox7a1, Vps13b,
D130017N08Rik, Fktn, Camkmt, H2-M10.1, Hbq1b, Aasdh, Fto, Gtf2h3, Pycr2, Hnrnpc, Eral1, Slc25a12, Hspa14, Hspa4l, Adh5, Cyren, Zfp46, Sec11a, Nt5c3, Rprd2, Fbxl6, Ttf2, Gdpd1, Alyref2, Tmem53,
Fundc2, Ube2d-ps, Sf3a3, Porcn, Rbm8a, Drap1, Vps9d1, Dync2h1, Cep19, Trp53bp2, Zfp91, Cebpzos, Ino80c, Atxn1l, Cenph, Mir718, 2610507I01Rik, Hdac3, Ehbp1l1, Dydc1, Sdha, Zpbp, Fancg, Gabarap, Kcnk10,
Msl1, Exosc1, Rasl11b, Trp53, Zfp661, Got1, Sbf1, Tmed7, St3gal3, Ccdc167, Atf7, Ahsa1, Hycc2, Ndufa2, Snord42b, Tbc1d24, Ptges2, Dpy19l4, Zfp747l1, Hdac8, Alyreffm1, Magt1, Tulp4, Rexo1, Zfp677,
Thoc3, Safb2, Brd9, Tex9, Ube2n, Kcns1, Zfp54, Rsu1, Gmppb, Tbc1d7, Zzef1, Rpusd4, Tfcp2, Csnk2a2, Adipor1, Tnfrsf1b, Cplx3, Il1rap, Ddx59, Pstpip2, Vim, Crtc1, Ercc6l, Zfp169, Matcap2,
Commd4, Katnal1, Pcid2, Zbtb11, Cyb5r4, Ccno, Fam76a, Pea15a, Slc49a4, Lcmt2, Pofut2, Ctsc, Ppfibp1, Tomm22, Serpinb9, H2-Eb1, Nxt1, Mrps11, Tasp1, Fubp3, Gcc1, Ripk1, Psmd2, Arhgap10, Clk2,
Gm15760, Tmem184c, Copg2, Cmc1, 2610037D02Rik, Tnrc6b, Nub1, Ogdhl, Tesk2, Trmt5, Nsun2, Babam1, Slc35d2, Efcab14, 4930558J18Rik, Stat6, Eci2, Zfp1005, Csrnp2, Kxd1, Slc38a6, Snhg9, Acat2, Rnf150, Ube4a,
Parpbp, Anks3, Ankmy2, Cbfa2t2, Airn, Cfap299, Pigyl, Snord100, Zbtb45, Pop4, Rasl12, Sdr39u1, Cox18, Gata3un, Tbc1d22b, Cfap43, Mrtfa, Homer3, Endog, Snord1b, Snn, Pus3, Zfp133-ps, Umad1, Gnpda2,
Coa4, Proser1, Rela, Daxx, Poc1b, Pdxk-ps, Zfp809, Clybl, Kifbp, Tonsl, Gpank1, Cmss1, Dctn5, Mrpl43, Pex7, Ldlrad3, Pold4, Hes1, Glmn, Nup37, Ankra2, Cnst, Gmpr2, Sgf29, Tmem87b,
Gnl3l, Ttc9b, Immt, Ywhaq, Ccdc85c, Oas1c, Ttc4, Tspan14, Slc41a3, Mccc2, 1700096K18Rik, Slc37a1, Tph2, Jmjd6, Ap5m1, Clptm1, Taf1c, Ttc1, Kcnab3, Prpf3, AW146154, Etv6, Ap4e1, Atg10, BC055324,
Polr2g, Sec61b, Fam167a, Tdp2, Naglu, Serac1, Echdc2, Traip, Sh3bgrl3, Ppdpf, Naf1, Pla2g15, Kcnc3, Ubr7, Sec24b, Hgs, Dpagt1, Mgrn1, Prr12, Sema5a, Etf1, Zfp688, Isg20l2, Fmnl2, Lsg1,
Stoml2, Cibar2, Papss1, Snora64, Slc29a2, Fen1, Ccdc57, Lins1, Htatsf1, Tmx1, Ptrh2, Tnfaip8l1, Palb2, Tbl1xr1, Uap1l1, Lppos, Spsb2, Sfxn5, Snrpc, Zfp511, Gnpat, Ttc19, Gfpt1, Rad51ap1, Casd1,
Slc17a5, Mief1, Hars2, Rbm42, Ola1, Btd, Pfdn2, Ipmk, Abhd11os, Dnaja1, Ap1ar, Micu2, Tmc6, Naxd, Cisd1, Dnaja4, D030047H15Rik, Zmym2, Prkar1a, Cdk5rap2, Pcx, Ing4, Abcb10, Tbc1d16, Rpap3,
Smox, Map2k3, Pole3, Ankrd16, Gpsm3, Trim56, Pamr1, Chchd3, Zfp384, Ube3b, Pno1, Tmem256, Plekhh2, Supv3l1, Slc12a9, Map3k10, Cs, E130018N17Rik, Erp44, Med9os, Reep2, Stk16, Rgs11, Cenpk, Hsdl2,
Haus4, E2f8, Gas2l1, E230016M11Rik, Rab36, Ints2, Dcxr, Dnph1, Pgap6, Adar, Ripor2, Fbxo44, Hspa8, Dolpp1, Spout1, Trappc3, Arl4d, 1110036E04Rik, Uck1, Ldlrad4, Soat1, Cirbp, Top1mt, Mtx3, Lancl1,
Ect2l, Kat5, Ankrd40, Fndc3c1, Nfatc2ip, Polr2i, Trappc6a, Fbxo47, 4931414P19Rik, Sertad3, Uqcc6, Slc66a3, Selenok, Fbrsl1, Hdlbp, Napepld, 4632427E13Rik, P4htm, Zfp382, Pcgf1, Iqcb1, Drc7, Ska1, Kif20a, H2bc18,
Zfp235, Ccnd3, Phtf2, Arf2, Erlec1, Dnajc19, Ptafr, Mrpl46, Yrdc, Rps13, Nr3c1, 4930528A17Rik, Zfp946, Ldlrap1, Cox5b, Dclre1c, Rgs12, Snapin, Nek4, Pex5, Timm23, Rbmx2, Cenpa, Cep128, Brca2,
Nthl1, Cdk5rap3, Rnf126, Hsd17b4, Arhgef12, Zfp672, Eola1, Abhd10, Sdhaf1, Dnaaf8, Zfp870, Gpatch3, Ranbp6, Klhl12, Ssx2ip, Paics, Srp19, BC029214, Usp46, Ankrd13c, Rbm41, Tmem19, Nubpl, Tnrc6c, Setdb1,
Ralgapa2, Srpra, Wdr54, Ankle1, Spag5, Ranbp10, Snx17, Ap2a1, Wdr19, Suclg1, Endov, Dusp3, Ly96, Gan, Prmt5, E2f7, Ubn2, 4930577N17Rik, Spata7, Rb1cc1, Exo5, Ghdc, Zfp383, Selenos, Ift38,
Dusp23, Adck1, 1700113A16Rik, Paqr7, Emc3, Cdk10, Hadhb, Srsf11, Prmt2, Pdxp, Rnf40, Kif21b, Apoo, Khdrbs1, Kif17, H3c10, Bola3, Pkmyt1, Timm21, Rbm33, Ift52, Ccdc39, Cetn2, Psme1, 4732416N19Rik,
Tyw1, Ifit1bl2, Irf1, 4930412C18Rik, Nol6, Ufsp2, Hdhd3, Smarcd1, Dnajc15, Cfap206, 4930563E22Rik, Snrpg, Esd, Ppt1, Tspyl1, Tbc1d12, Abcf2, Shc1, Zmynd12, Slc35d1, Tubb2b, 1810014B01Rik, Prelid3b

Gene list: SIN3A CH12.LX mm9
